Relations of Homo sapiens BAP1 in curated interaction databases, through Pathway Commons (part 2 of 2)

BAP1 interacts with MRPS6 (BioGRID) [PMID 35446349]; MRPS7 (BioGRID) [PMID 35446349]; MSH6 (BioGRID) [PMID 35446349]; MSI1 (BioGRID) [PMID 35446349]; MSI2 (BioGRID) [PMID 35446349]; MSN (BioGRID) [PMID 35446349]; MSRB3 (BioGRID) [PMID 34591877]; MTA1 (IntAct/BioGRID) [PMID 26028330, 35446349]; MTA2 (BioGRID) [PMID 35446349]; MTAP (BioGRID) [PMID 35446349]; MTHFD1 (BioGRID) [PMID 35446349]; MTMR1 (BioGRID) [PMID 35446349]; MYB (IntAct/BioGRID) [PMID 35140242]; MYBBP1A (BioGRID) [PMID 35446349]; MYC (IntAct/BioGRID) [PMID 35140242]; MYCBP (BioGRID) [PMID 35446349]; MYCBP2 (BioGRID) [PMID 35446349]; MYH10 (BioGRID) [PMID 35446349]; MYH7 (BioGRID) [PMID 35446349]; MYH9 (BioGRID) [PMID 35446349]; MYL12A (BioGRID) [PMID 35446349]; MYL6 (BioGRID) [PMID 35446349]; MYO18A (BioGRID) [PMID 35446349]; MYO1B (BioGRID) [PMID 35446349]; MYO5A (BioGRID) [PMID 35446349].
BAP1 interacts with MYO6 (BioGRID) [PMID 35446349]; MYO9B (BioGRID) [PMID 34591877]; MYOD1 (IntAct/BioGRID) [PMID 35140242]; NAA10 (BioGRID) [PMID 35446349]; NAA15 (BioGRID) [PMID 35446349]; NACA (BioGRID) [PMID 35446349]; NACC1 (BioGRID) [PMID 35446349]; NAE1 (BioGRID) [PMID 35446349]; NAP1L1 (BioGRID) [PMID 34591877, 35446349]; NAP1L4 (BioGRID) [PMID 34591877, 35446349]; NAP1L5 (BioGRID) [PMID 34591877]; NARS1 (BioGRID) [PMID 35446349]; NASP (BioGRID) [PMID 35446349]; NAXE (BioGRID) [PMID 35446349]; NBN (IntAct/BioGRID) [PMID 25640309]; NCAPD2 (BioGRID) [PMID 35446349]; NCAPH (BioGRID) [PMID 35446349]; NCKAP1 (BioGRID) [PMID 35446349]; NCL (BioGRID) [PMID 35446349]; NDRG1 (BioGRID) [PMID 35446349]; NEFL (BioGRID) [PMID 35446349]; NEFM (BioGRID) [PMID 35446349]; NEK9 (BioGRID) [PMID 35446349]; NEMF (BioGRID) [PMID 35446349]; NES (BioGRID) [PMID 35446349].
BAP1 interacts with NFIX (IntAct/BioGRID) [PMID 35140242]; NFYC (IntAct/BioGRID) [PMID 35140242]; NHLRC2 (BioGRID) [PMID 35446349]; NIPSNAP1 (BioGRID) [PMID 35446349]; NISCH (BioGRID) [PMID 35446349]; NME1 (BioGRID) [PMID 35446349]; NME2 (BioGRID) [PMID 35446349]; NMT1 (BioGRID) [PMID 35446349]; NOL9 (BioGRID) [PMID 35446349]; NONO (BioGRID) [PMID 35446349]; NOP56 (BioGRID) [PMID 35446349]; NOP58 (BioGRID) [PMID 35446349]; NPEPPS (BioGRID) [PMID 35446349]; NPHP3 (BioGRID) [PMID 33961781]; NPM1 (BioGRID) [PMID 34591877, 35446349]; NPM3 (BioGRID) [PMID 35446349]; NR2C2 (BioGRID) [PMID 30463901]; NR3C1 (BioGRID) [PMID 35446349]; NSF (BioGRID) [PMID 35446349]; NSFL1C (BioGRID) [PMID 35446349]; NSUN2 (BioGRID) [PMID 35446349]; NSUN5 (BioGRID) [PMID 32509391]; NUCKS1 (BioGRID) [PMID 35446349]; NUDC (BioGRID) [PMID 35446349]; NUDT21 (BioGRID) [PMID 35446349].
BAP1 interacts with NUDT5 (BioGRID) [PMID 35446349]; NUFIP2 (BioGRID) [PMID 35446349]; NUP153 (BioGRID) [PMID 35446349]; NUP93 (BioGRID) [PMID 35446349]; NUTF2 (BioGRID) [PMID 35446349]; OBI1 (BioGRID) [PMID 35446349]; OGA (BioGRID) [PMID 35446349]; OGT (IntAct/BioGRID) [PMID 19615732, 20805357, 24703950, 26416890, 27705803, 32509391 and 3 more]; OTUB1 (BioGRID) [PMID 35446349]; OTUD4 (BioGRID) [PMID 35446349]; P4HA1 (BioGRID) [PMID 35446349]; P4HB (BioGRID) [PMID 35446349]; PA2G4 (BioGRID) [PMID 35446349]; PABIR2 (BioGRID) [PMID 35446349]; PABPC1 (BioGRID) [PMID 35446349]; PABPC4 (BioGRID) [PMID 35446349]; PACSIN2 (BioGRID) [PMID 35446349]; PAF1 (BioGRID) [PMID 35446349]; PAFAH1B1 (BioGRID) [PMID 35446349]; PAICS (BioGRID) [PMID 35446349]; PALM2AKAP2 (BioGRID) [PMID 35446349]; PALS1 (BioGRID) [PMID 35446349]; PANK4 (BioGRID) [PMID 35446349]; PARK7 (BioGRID) [PMID 35446349]; PARP1 (BioGRID) [PMID 35446349, 35637285].
BAP1 interacts with PATJ (BioGRID) [PMID 35446349]; PAWR (BioGRID) [PMID 35446349]; PAX6 (IntAct/BioGRID) [PMID 35140242]; PCBP1 (BioGRID) [PMID 35446349]; PCBP2 (BioGRID) [PMID 35446349]; PCBP3 (BioGRID) [PMID 35446349]; PCMT1 (BioGRID) [PMID 34591877, 35446349]; PCNA (BioGRID) [PMID 35446349]; PCYOX1L (BioGRID) [PMID 35446349]; PCYT1A (BioGRID) [PMID 35446349]; PDAP1 (BioGRID) [PMID 35446349]; PDCD5 (BioGRID) [PMID 35446349]; PDCD6IP (BioGRID) [PMID 35446349]; PDHB (BioGRID) [PMID 35446349]; PDIA3 (BioGRID) [PMID 35446349]; PDIA4 (BioGRID) [PMID 35446349]; PDIA6 (BioGRID) [PMID 35446349]; PDLIM1 (BioGRID) [PMID 35446349]; PDLIM5 (BioGRID) [PMID 35446349]; PDRG1 (BioGRID) [PMID 35446349]; PDS5A (BioGRID) [PMID 35446349]; PEBP1 (BioGRID) [PMID 35446349]; PELO (BioGRID) [PMID 35446349]; PEX19 (BioGRID) [PMID 35446349]; PFAS (BioGRID) [PMID 35446349].
BAP1 interacts with PFDN1 (BioGRID) [PMID 35446349]; PFDN2 (BioGRID) [PMID 35446349]; PFDN5 (BioGRID) [PMID 35446349]; PFDN6 (BioGRID) [PMID 35446349]; PFKL (BioGRID) [PMID 35446349]; PFKP (BioGRID) [PMID 35446349]; PFN1 (BioGRID) [PMID 35446349]; PGAM1 (BioGRID) [PMID 35446349]; PGAM5 (IntAct/BioGRID) [PMID 27705803]; PGD (BioGRID) [PMID 35446349]; PGK1 (BioGRID) [PMID 35446349]; PGM1 (BioGRID) [PMID 35446349]; PGRMC1 (BioGRID) [PMID 35446349]; PHF21A (BioGRID) [PMID 34709266]; PHGDH (BioGRID) [PMID 35446349]; PHKA1 (BioGRID) [PMID 35446349]; PHKA2 (BioGRID) [PMID 35446349]; PHKB (BioGRID) [PMID 35446349]; PHKG2 (BioGRID) [PMID 35446349]; PKM (BioGRID) [PMID 35446349]; PLEC (BioGRID) [PMID 35446349]; PLIN3 (BioGRID) [PMID 35446349]; PLOD2 (BioGRID) [PMID 35446349]; PLS3 (BioGRID) [PMID 35446349]; PNP (BioGRID) [PMID 35446349].
BAP1 interacts with POLD1 (BioGRID) [PMID 35446349]; POLD3 (BioGRID) [PMID 35446349]; POLE3 (BioGRID) [PMID 35446349]; POLR1G (BioGRID) [PMID 34079125]; POLR2B (BioGRID) [PMID 34591877, 35446349]; POLR2E (BioGRID) [PMID 34591877]; PPA1 (BioGRID) [PMID 35446349]; PPIA (BioGRID) [PMID 35446349]; PPIB (BioGRID) [PMID 35446349]; PPIH (BioGRID) [PMID 35446349]; PPM1G (IntAct/BioGRID) [PMID 19615732, 35446349]; PPP1CA (BioGRID) [PMID 35446349]; PPP1CB (BioGRID) [PMID 35446349]; PPP1R12A (BioGRID) [PMID 35446349]; PPP1R7 (BioGRID) [PMID 35446349]; PPP2CA (BioGRID) [PMID 35446349]; PPP2R1A (BioGRID) [PMID 35446349]; PPP5C (BioGRID) [PMID 35446349]; PPP6C (BioGRID) [PMID 35446349]; PPT1 (BioGRID) [PMID 35446349]; PRDM10 (BioGRID) [PMID 20805357]; PRDX1 (BioGRID) [PMID 35446349]; PRDX2 (BioGRID) [PMID 35446349]; PRDX3 (BioGRID) [PMID 35446349]; PRDX4 (BioGRID) [PMID 35446349].
BAP1 interacts with PRDX5 (BioGRID) [PMID 35446349]; PRDX6 (BioGRID) [PMID 35446349]; PREP (BioGRID) [PMID 35446349]; PREPL (BioGRID) [PMID 35446349]; PRKACA (BioGRID) [PMID 35446349]; PRKAR1A (BioGRID) [PMID 35446349]; PRKAR2A (BioGRID) [PMID 35446349]; PRKAR2B (BioGRID) [PMID 35446349]; PRKCSH (BioGRID) [PMID 35446349]; PRKD2 (BioGRID) [PMID 32509391]; PRKDC (BioGRID) [PMID 35446349]; PRKRA (BioGRID) [PMID 35446349]; PRMT5 (BioGRID) [PMID 35446349]; PRPF19 (BioGRID) [PMID 35446349]; PRPF31 (BioGRID) [PMID 35446349]; PRPF40A (BioGRID) [PMID 35446349]; PRPF6 (BioGRID) [PMID 35446349]; PRPF8 (BioGRID) [PMID 34591877, 35446349]; PRPS1 (BioGRID) [PMID 35446349]; PRPS2 (BioGRID) [PMID 33961781, 35446349]; PRPSAP2 (BioGRID) [PMID 35446349]; PRRC2A (BioGRID) [PMID 35446349]; PRRC2C (BioGRID) [PMID 35446349]; PSAP (BioGRID) [PMID 35446349]; PSAT1 (BioGRID) [PMID 35446349].
BAP1 interacts with PSMA1 (BioGRID) [PMID 35446349]; PSMA2 (BioGRID) [PMID 35446349]; PSMA3 (BioGRID) [PMID 35446349]; PSMA4 (BioGRID) [PMID 35446349]; PSMA5 (BioGRID) [PMID 35446349]; PSMA6 (BioGRID) [PMID 35446349]; PSMA7 (BioGRID) [PMID 35446349]; PSMB1 (BioGRID) [PMID 35446349]; PSMB3 (BioGRID) [PMID 35446349]; PSMB4 (BioGRID) [PMID 35446349]; PSMB6 (BioGRID) [PMID 35446349]; PSMB7 (BioGRID) [PMID 35446349]; PSMC1 (BioGRID) [PMID 35446349]; PSMC2 (IntAct/BioGRID) [PMID 27705803, 35446349]; PSMC3 (BioGRID) [PMID 35446349]; PSMC4 (IntAct/BioGRID) [PMID 27705803, 35446349]; PSMC5 (IntAct/BioGRID) [PMID 27705803, 35446349]; PSMC6 (IntAct/BioGRID) [PMID 27705803, 35446349]; PSMD1 (BioGRID) [PMID 35446349]; PSMD10 (BioGRID) [PMID 35446349]; PSMD11 (IntAct/BioGRID) [PMID 27705803, 35446349]; PSMD12 (BioGRID) [PMID 35446349]; PSMD13 (BioGRID) [PMID 35446349]; PSMD14 (BioGRID) [PMID 35446349]; PSMD2 (IntAct/BioGRID) [PMID 27705803, 35446349].
BAP1 interacts with PSMD3 (IntAct/BioGRID) [PMID 27705803, 35446349]; PSMD4 (IntAct/BioGRID) [PMID 27705803]; PSMD6 (BioGRID) [PMID 35446349]; PSMD7 (IntAct/BioGRID) [PMID 27705803, 35446349]; PSMD8 (IntAct/BioGRID) [PMID 27705803]; PSMD9 (BioGRID) [PMID 35446349]; PSME1 (BioGRID) [PMID 35446349]; PSME3 (IntAct/BioGRID) [PMID 19615732, 26186194, 28514442, 33961781]; PSPC1 (BioGRID) [PMID 35446349]; PTBP1 (BioGRID) [PMID 35446349]; PTCD3 (BioGRID) [PMID 35446349]; PTEN (BioGRID) [PMID 15717329, 33155366, 34094668]; PTGES3 (BioGRID) [PMID 35446349]; PTPRJ (IntAct/BioGRID) [PMID 25640309]; PUF60 (BioGRID) [PMID 35446349]; PYCR1 (BioGRID) [PMID 35446349]; PYCR2 (BioGRID) [PMID 35446349]; PYCR3 (BioGRID) [PMID 35446349]; PYGL (BioGRID) [PMID 35446349]; PYM1 (BioGRID) [PMID 35446349]; QARS1 (BioGRID) [PMID 35446349]; RAB10 (BioGRID) [PMID 35446349]; RAB11B (BioGRID) [PMID 35446349]; RAB14 (BioGRID) [PMID 35446349]; RAB1A (BioGRID) [PMID 35446349].
BAP1 interacts with RAB1B (BioGRID) [PMID 35446349]; RAB21 (BioGRID) [PMID 35446349]; RAB2B (BioGRID) [PMID 35446349]; RAB3GAP2 (BioGRID) [PMID 35446349]; RAB5C (BioGRID) [PMID 35446349]; RAB7A (BioGRID) [PMID 35446349]; RAC1 (BioGRID) [PMID 35446349]; RACK1 (BioGRID) [PMID 35446349]; RAD23B (BioGRID) [PMID 35446349]; RAD50 (BioGRID) [PMID 35446349]; RAE1 (BioGRID) [PMID 35446349]; RAF1 (BioGRID) [PMID 35446349]; RAI14 (BioGRID) [PMID 35446349]; RAN (BioGRID) [PMID 35446349]; RANBP1 (BioGRID) [PMID 35446349]; RANBP2 (BioGRID) [PMID 35446349]; RANBP9 (BioGRID) [PMID 35446349]; RANGAP1 (BioGRID) [PMID 35446349]; RAP1B (BioGRID) [PMID 35446349]; RARA (BioGRID) [PMID 34591877, 35446349]; RARS1 (BioGRID) [PMID 35446349]; RB1CC1 (IntAct/BioGRID) [PMID 25640309, 34591877]; RBBP4 (BioGRID) [PMID 34591877, 35446349]; RBBP7 (IntAct/BioGRID) [PMID 19615732, 29686263, 32509391, 34591877, 35446349]; RBM10 (BioGRID) [PMID 35446349].
BAP1 interacts with RBM14 (BioGRID) [PMID 35446349]; RBM26 (BioGRID) [PMID 35446349]; RBM27 (BioGRID) [PMID 35446349]; RBM39 (BioGRID) [PMID 35446349]; RBM4 (BioGRID) [PMID 35446349]; RBM8A (BioGRID) [PMID 35446349]; RCC1 (BioGRID) [PMID 35446349]; RCC2 (BioGRID) [PMID 35446349]; RCN1 (BioGRID) [PMID 35446349]; RCN2 (BioGRID) [PMID 34591877, 35446349]; RCOR1 (BioGRID) [PMID 34709266]; RDX (BioGRID) [PMID 35446349]; RECQL (BioGRID) [PMID 35446349]; RFC1 (BioGRID) [PMID 35446349]; RFC2 (BioGRID) [PMID 35446349]; RFC4 (BioGRID) [PMID 35446349]; RHOA (BioGRID) [PMID 35446349]; RHOB (BioGRID) [PMID 35446349]; RIOK1 (BioGRID) [PMID 35446349]; RNPEP (BioGRID) [PMID 35446349]; RPA1 (BioGRID) [PMID 35446349]; RPA2 (BioGRID) [PMID 35446349]; RPA3 (BioGRID) [PMID 35446349]; RPL10 (BioGRID) [PMID 35446349]; RPL10A (BioGRID) [PMID 35446349].
BAP1 interacts with RPL11 (BioGRID) [PMID 35446349]; RPL12 (BioGRID) [PMID 35446349]; RPL13 (BioGRID) [PMID 35446349]; RPL13A (BioGRID) [PMID 35446349]; RPL14 (BioGRID) [PMID 35446349]; RPL15 (BioGRID) [PMID 35446349]; RPL17 (BioGRID) [PMID 35446349]; RPL18 (BioGRID) [PMID 35446349]; RPL18A (BioGRID) [PMID 35446349]; RPL19 (BioGRID) [PMID 35446349]; RPL21 (BioGRID) [PMID 35446349]; RPL22 (BioGRID) [PMID 35446349]; RPL23 (BioGRID) [PMID 35446349]; RPL23A (BioGRID) [PMID 35446349]; RPL24 (BioGRID) [PMID 34591877, 35446349]; RPL26 (BioGRID) [PMID 35446349]; RPL26L1 (BioGRID) [PMID 35446349]; RPL27 (BioGRID) [PMID 35446349]; RPL27A (BioGRID) [PMID 35446349]; RPL28 (BioGRID) [PMID 35446349]; RPL29 (BioGRID) [PMID 35446349]; RPL3 (BioGRID) [PMID 35446349]; RPL30 (BioGRID) [PMID 35446349]; RPL31 (BioGRID) [PMID 35446349]; RPL32 (BioGRID) [PMID 35446349].
BAP1 interacts with RPL34 (BioGRID) [PMID 35446349]; RPL35 (BioGRID) [PMID 35446349]; RPL35A (BioGRID) [PMID 35446349]; RPL36 (BioGRID) [PMID 35446349]; RPL36A (BioGRID) [PMID 35446349]; RPL37A (BioGRID) [PMID 35446349]; RPL38 (BioGRID) [PMID 35446349]; RPL4 (BioGRID) [PMID 35446349]; RPL5 (BioGRID) [PMID 35446349]; RPL6 (BioGRID) [PMID 35446349]; RPL7 (BioGRID) [PMID 35446349]; RPL7A (BioGRID) [PMID 35446349]; RPL8 (BioGRID) [PMID 35446349]; RPL9 (BioGRID) [PMID 35446349]; RPL9P7 (BioGRID) [PMID 35446349]; RPL9P8 (BioGRID) [PMID 35446349]; RPLP0 (BioGRID) [PMID 35446349]; RPLP1 (BioGRID) [PMID 35446349]; RPLP2 (BioGRID) [PMID 35446349]; RPS10 (BioGRID) [PMID 34591877, 35446349]; RPS11 (BioGRID) [PMID 35446349]; RPS12 (BioGRID) [PMID 34591877, 35446349]; RPS13 (BioGRID) [PMID 35446349]; RPS14 (BioGRID) [PMID 35446349]; RPS15 (BioGRID) [PMID 34591877, 35446349].
BAP1 interacts with RPS15A (BioGRID) [PMID 35446349]; RPS16 (BioGRID) [PMID 35446349]; RPS17 (BioGRID) [PMID 35446349]; RPS18 (BioGRID) [PMID 35446349]; RPS19 (BioGRID) [PMID 35446349]; RPS2 (BioGRID) [PMID 35446349]; RPS20 (BioGRID) [PMID 35446349]; RPS21 (BioGRID) [PMID 35446349]; RPS23 (BioGRID) [PMID 34591877, 35446349]; RPS24 (BioGRID) [PMID 35446349]; RPS25 (BioGRID) [PMID 35446349]; RPS26 (BioGRID) [PMID 35446349]; RPS27 (BioGRID) [PMID 35446349]; RPS27A (BioGRID) [PMID 34591877, 35446349]; RPS27L (BioGRID) [PMID 35446349]; RPS28 (BioGRID) [PMID 35446349]; RPS29 (BioGRID) [PMID 35446349]; RPS3 (BioGRID) [PMID 35446349]; RPS3A (BioGRID) [PMID 35446349]; RPS4X (BioGRID) [PMID 35446349]; RPS5 (BioGRID) [PMID 35446349]; RPS6 (BioGRID) [PMID 35446349]; RPS6KB2 (BioGRID) [PMID 34591877]; RPS7 (BioGRID) [PMID 35446349]; RPS8 (BioGRID) [PMID 35446349].
BAP1 interacts with RPS9 (BioGRID) [PMID 35446349]; RPSA (BioGRID) [PMID 35446349]; RRP12 (BioGRID) [PMID 35446349]; RSL1D1 (BioGRID) [PMID 35446349]; RTCB (BioGRID) [PMID 35446349]; RTRAF (BioGRID) [PMID 35446349]; RUVBL1 (BioGRID) [PMID 34591877, 35446349]; RUVBL2 (BioGRID) [PMID 34591877, 35446349]; S100A10 (BioGRID) [PMID 35446349]; S100A11 (BioGRID) [PMID 35446349]; SAE1 (BioGRID) [PMID 35446349]; SALL2 (BioGRID) [PMID 35446349]; SARNP (BioGRID) [PMID 35446349]; SARS1 (BioGRID) [PMID 35446349]; SART3 (BioGRID) [PMID 35446349]; SCAF4 (BioGRID) [PMID 35446349]; SCAMP3 (BioGRID) [PMID 35446349]; SCFD1 (BioGRID) [PMID 35446349]; SCPEP1 (BioGRID) [PMID 35446349]; SDF2 (BioGRID) [PMID 35446349]; SDF2L1 (BioGRID) [PMID 35446349]; SEC13 (BioGRID) [PMID 35446349]; SEC16A (BioGRID) [PMID 35446349]; SEC23A (BioGRID) [PMID 35446349]; SEC31A (BioGRID) [PMID 35446349].
BAP1 interacts with SEPHS1 (BioGRID) [PMID 35446349]; SEPTIN11 (BioGRID) [PMID 35446349]; SEPTIN2 (BioGRID) [PMID 35446349]; SEPTIN7 (BioGRID) [PMID 35446349]; SEPTIN8 (BioGRID) [PMID 35446349]; SEPTIN9 (BioGRID) [PMID 35446349]; SERBP1 (BioGRID) [PMID 35446349]; SERPINH1 (BioGRID) [PMID 35446349]; SET (BioGRID) [PMID 35446349]; SF1 (BioGRID) [PMID 35446349]; SF3A1 (BioGRID) [PMID 35446349]; SF3A3 (BioGRID) [PMID 35446349]; SF3B1 (BioGRID) [PMID 35446349]; SF3B2 (BioGRID) [PMID 34591877, 35446349]; SF3B3 (BioGRID) [PMID 35446349]; SF3B4 (BioGRID) [PMID 35446349]; SFN (BioGRID) [PMID 29686263]; SFPQ (BioGRID) [PMID 35446349]; SGTA (BioGRID) [PMID 35446349]; SH3GL1 (BioGRID) [PMID 35446349]; SH3GLB1 (BioGRID) [PMID 35446349]; SHMT1 (BioGRID) [PMID 35446349]; SHMT2 (BioGRID) [PMID 35446349]; SHTN1 (BioGRID) [PMID 35446349]; SKIC3 (BioGRID) [PMID 35446349].
BAP1 interacts with SKIC8 (BioGRID) [PMID 35446349]; SKP1 (BioGRID) [PMID 35446349]; SLFN11 (BioGRID) [PMID 35446349]; SLK (BioGRID) [PMID 35446349]; SMC1A (BioGRID) [PMID 35446349]; SMC2 (BioGRID) [PMID 35446349]; SMC3 (BioGRID) [PMID 35446349]; SMC4 (BioGRID) [PMID 35446349]; SMN1 (BioGRID) [PMID 35446349]; SMN2 (BioGRID) [PMID 35446349]; SMS (IntAct/BioGRID) [PMID 26496610]; SND1 (BioGRID) [PMID 35446349]; SNRNP200 (BioGRID) [PMID 35446349]; SNRPA1 (BioGRID) [PMID 34591877, 35446349]; SNRPB (BioGRID) [PMID 35446349]; SNRPC (BioGRID) [PMID 35446349]; SNRPD1 (BioGRID) [PMID 35446349]; SNRPD2 (BioGRID) [PMID 35446349]; SNRPD3 (BioGRID) [PMID 35446349]; SNRPE (BioGRID) [PMID 35446349]; SNRPF (BioGRID) [PMID 35446349]; SNU13 (BioGRID) [PMID 35446349]; SNX2 (BioGRID) [PMID 35446349]; SNX5 (BioGRID) [PMID 35446349]; SNX6 (BioGRID) [PMID 35446349].
BAP1 interacts with SNX9 (BioGRID) [PMID 35446349]; SOD1 (BioGRID) [PMID 35446349]; SP1 (BioGRID) [PMID 35584569]; SPAG9 (BioGRID) [PMID 35446349]; SPART (BioGRID) [PMID 35446349]; SPIN1 (BioGRID) [PMID 35446349]; SPTAN1 (BioGRID) [PMID 35446349]; SPTBN1 (BioGRID) [PMID 35446349]; SPTBN2 (BioGRID) [PMID 35446349]; SQSTM1 (BioGRID) [PMID 34591877]; SRGAP2 (BioGRID) [PMID 35446349]; SRP14 (BioGRID) [PMID 35446349]; SRP19 (BioGRID) [PMID 35446349]; SRP68 (BioGRID) [PMID 35446349]; SRP9 (BioGRID) [PMID 35446349]; SRPK2 (BioGRID) [PMID 35446349]; SRRM1 (BioGRID) [PMID 35446349]; SRRM2 (BioGRID) [PMID 35446349]; SRSF4 (BioGRID) [PMID 35446349]; SRSF5 (BioGRID) [PMID 35446349]; SSB (BioGRID) [PMID 35446349]; SSBP1 (BioGRID) [PMID 35446349]; SSR4 (IntAct/BioGRID) [PMID 27705803]; SSRP1 (BioGRID) [PMID 35446349]; ST13 (BioGRID) [PMID 35446349].
BAP1 interacts with STAU1 (BioGRID) [PMID 35446349]; STAU2 (BioGRID) [PMID 35446349]; STIP1 (BioGRID) [PMID 35446349]; STK11 (BioGRID) [PMID 32819560]; STK26 (BioGRID) [PMID 35446349]; STK38 (BioGRID) [PMID 35446349]; STK38L (BioGRID) [PMID 35446349]; STMN1 (BioGRID) [PMID 35446349]; STRAP (BioGRID) [PMID 35446349]; STRN3 (BioGRID) [PMID 35446349]; STUB1 (BioGRID) [PMID 35446349]; STX7 (BioGRID) [PMID 35446349]; STXBP2 (BioGRID) [PMID 35446349]; SUB1 (BioGRID) [PMID 35446349]; SULT1A1 (BioGRID) [PMID 35446349]; SUPT16H (BioGRID) [PMID 35446349]; SVIL (BioGRID) [PMID 35446349]; SYAP1 (BioGRID) [PMID 35446349]; SYMPK (BioGRID) [PMID 35446349]; SYNCRIP (BioGRID) [PMID 35446349]; TAB1 (BioGRID) [PMID 35446349]; TAB2 (BioGRID) [PMID 35446349]; TAGLN2 (BioGRID) [PMID 35446349]; TALDO1 (BioGRID) [PMID 35446349]; TARDBP (BioGRID) [PMID 35446349].
BAP1 interacts with TARS1 (BioGRID) [PMID 35446349]; TBC1D4 (BioGRID) [PMID 35446349]; TBCA (BioGRID) [PMID 35446349]; TBR1 (IntAct/BioGRID) [PMID 35140242]; TCEA1 (BioGRID) [PMID 35446349]; TCERG1 (BioGRID) [PMID 35446349]; TCOF1 (BioGRID) [PMID 35446349]; TCP1 (BioGRID) [PMID 35446349]; TCP11L1 (BioGRID) [PMID 35446349]; TEPSIN (IntAct/BioGRID) [PMID 26496610]; TERF2IP (BioGRID) [PMID 34079125]; TFG (BioGRID) [PMID 35446349]; TFRC (BioGRID) [PMID 35446349]; TIMM13 (BioGRID) [PMID 35446349]; TIPARP (BioGRID) [PMID 35439318]; TKT (BioGRID) [PMID 35446349]; TLE3 (BioGRID) [PMID 35446349]; TLN1 (BioGRID) [PMID 35446349]; TLX1 (IntAct/BioGRID) [PMID 35140242]; TMED10 (BioGRID) [PMID 35446349]; TMOD3 (BioGRID) [PMID 35446349]; TMPO (BioGRID) [PMID 35446349]; TNPO1 (BioGRID) [PMID 34591877, 35446349]; TNPO2 (BioGRID) [PMID 35446349]; TOM1 (BioGRID) [PMID 35446349].
BAP1 interacts with TOM1L2 (BioGRID) [PMID 35446349]; TOP1 (BioGRID) [PMID 35446349]; TOP3B (BioGRID) [PMID 35748872]; TP53 (BioGRID) [PMID 35446349, 35584569]; TPD52 (BioGRID) [PMID 35446349]; TPD52L1 (BioGRID) [PMID 35446349]; TPD52L2 (BioGRID) [PMID 35446349]; TPI1 (BioGRID) [PMID 35446349]; TPM1 (BioGRID) [PMID 35446349]; TPM3 (BioGRID) [PMID 35446349]; TPM4 (BioGRID) [PMID 35446349]; TPP1 (BioGRID) [PMID 35446349]; TPR (BioGRID) [PMID 35446349]; TRA2B (BioGRID) [PMID 32509391]; TRAP1 (BioGRID) [PMID 35446349]; TRAPPC3 (BioGRID) [PMID 35446349]; TRIM21 (BioGRID) [PMID 35446349]; TRIM28 (BioGRID) [PMID 35446349]; TRIM63 (BioGRID) [PMID 22626734]; TRIM67 (BioGRID) [PMID 36215168]; TRIP13 (BioGRID) [PMID 35446349]; TRMT1L (BioGRID) [PMID 35446349]; TSNAX (IntAct/BioGRID) [PMID 26496610]; TSR1 (BioGRID) [PMID 35446349]; TTC1 (BioGRID) [PMID 35446349].
BAP1 interacts with TTLL12 (BioGRID) [PMID 35446349]; TTN (BioGRID) [PMID 35446349]; TUBA1B (BioGRID) [PMID 35446349]; TUBA1C (IntAct/BioGRID) [PMID 27705803, 35446349]; TUBA4A (BioGRID) [PMID 35446349]; TUBB (BioGRID) [PMID 35446349]; TUBB2A (BioGRID) [PMID 35446349]; TUBB2B (BioGRID) [PMID 35446349]; TUBB3 (BioGRID) [PMID 35446349]; TUBB4A (BioGRID) [PMID 35446349]; TUBB4B (BioGRID) [PMID 35446349]; TUBB6 (BioGRID) [PMID 35446349]; TUBG1 (BioGRID) [PMID 35446349]; TUFM (BioGRID) [PMID 35446349]; TXN (BioGRID) [PMID 35446349]; TXNDC12 (BioGRID) [PMID 35446349]; TXNDC5 (BioGRID) [PMID 35446349]; U2AF1 (BioGRID) [PMID 35446349]; U2AF2 (BioGRID) [PMID 35446349]; U2SURP (BioGRID) [PMID 35446349]; UBA1 (IntAct/BioGRID) [PMID 25260751, 35446349]; UBA2 (BioGRID) [PMID 35446349]; UBAP2L (BioGRID) [PMID 35446349]; UBC (BioGRID) [PMID 2532544, 26416890, 28935764, 29576527, 33141564]; UBE2I (BioGRID) [PMID 35446349].
BAP1 interacts with UBE2L3 (BioGRID) [PMID 35446349]; UBE2M (BioGRID) [PMID 35446349]; UBE2N (IntAct) [PMID 25260751]; UBE2O (IntAct/BioGRID) [PMID 19615732, 24703950, 27705803, 32509391, 33961781, 34591877 and 2 more]; UBE2V1 (IntAct) [PMID 25260751]; UBR4 (BioGRID) [PMID 35446349]; UBR5 (BioGRID) [PMID 35446349]; UCHL1 (BioGRID) [PMID 35446349]; UCHL5 (BioGRID) [PMID 35446349]; UGGT1 (BioGRID) [PMID 35446349]; UGP2 (BioGRID) [PMID 35446349]; UNC45A (BioGRID) [PMID 35446349]; UPF1 (BioGRID) [PMID 35446349]; USO1 (BioGRID) [PMID 35446349]; USP11 (BioGRID) [PMID 35446349]; USP15 (BioGRID) [PMID 22626734]; USP2 (BioGRID) [PMID 24703950]; USP21 (BioGRID) [PMID 22626734]; USP28 (BioGRID) [PMID 22626734]; USP39 (BioGRID) [PMID 35446349]; USP5 (BioGRID) [PMID 35446349]; USP7 (BioGRID) [PMID 35446349]; USP9X (BioGRID) [PMID 35446349]; VAC14 (BioGRID) [PMID 35446349]; VARS1 (BioGRID) [PMID 35446349].
BAP1 interacts with VAT1 (BioGRID) [PMID 35446349]; VBP1 (IntAct/BioGRID) [PMID 26496610, 35446349]; VCL (BioGRID) [PMID 35446349]; VCP (BioGRID) [PMID 34591877, 35446349]; VDAC1 (BioGRID) [PMID 35446349]; VIM (BioGRID) [PMID 35446349]; VPS25 (BioGRID) [PMID 33961781]; VPS29 (BioGRID) [PMID 35446349]; VPS35 (BioGRID) [PMID 35446349]; VPS4A (BioGRID) [PMID 35446349]; VTA1 (BioGRID) [PMID 35446349]; WARS1 (BioGRID) [PMID 35446349]; WASF2 (BioGRID) [PMID 35446349]; WDR1 (BioGRID) [PMID 35446349]; WDR26 (BioGRID) [PMID 35446349]; WDR5 (BioGRID) [PMID 35446349]; WDR77 (BioGRID) [PMID 35446349]; WDTC1 (BioGRID) [PMID 35446349]; WWP1 (BioGRID) [PMID 33516665]; XPNPEP3 (BioGRID) [PMID 35446349]; XPO1 (BioGRID) [PMID 35446349]; XPO5 (BioGRID) [PMID 35446349]; XRCC3 (IntAct/BioGRID) [PMID 25640309]; XRCC4 (BioGRID) [PMID 35446349]; XRCC5 (BioGRID) [PMID 35446349].
BAP1 interacts with XRCC6 (BioGRID) [PMID 35446349]; YARS1 (BioGRID) [PMID 35446349]; YBX1 (BioGRID) [PMID 35446349]; YBX3 (BioGRID) [PMID 35446349]; YTHDF2 (BioGRID) [PMID 35446349]; YWHAB (BioGRID) [PMID 29686263, 35446349]; YWHAE (BioGRID) [PMID 29686263, 35446349]; YWHAG (BioGRID) [PMID 35446349]; YWHAH (BioGRID) [PMID 29686263, 35446349]; YWHAQ (BioGRID) [PMID 29686263, 35446349]; YWHAZ (BioGRID) [PMID 29686263, 32509391, 35446349]; YY1 (IntAct/BioGRID) [PMID 20805357, 35140242]; ZC3H13 (BioGRID) [PMID 20805357]; ZC3H4 (BioGRID) [PMID 35446349]; ZC3HAV1 (BioGRID) [PMID 35446349]; ZFP36L1 (BioGRID) [PMID 32509391]; ZNF131 (BioGRID) [PMID 20805357]; ZRANB2 (BioGRID) [PMID 35446349]; ZW10 (BioGRID) [PMID 35446349].
BAP1 is in a complex with ASXL1 (IntAct) [PMID 14681455, 20436459].